Organism: Homo sapiens
Source: DisGeNET, all sources
Class: Disease or Syndrome

Score 0.3 or more (1):
RPGRIP1

Score 0.1 to 0.3 (22):
- CNGA3 (cyclic nucleotide gated channel subunit alpha 3)
- CRX (cone-rod homeobox)
- OPN1MW (opsin 1, medium wave sensitive)
- GNAT2 (G protein subunit alpha transducin 2)
- HMGB3 (high mobility group box 3)
- PDE6C (phosphodiesterase 6C)
- PDE6H (phosphodiesterase 6H)
- OPN1LW (opsin 1, long wave sensitive)
- RPGR (retinitis pigmentosa GTPase regulator)
- ATF6 (activating transcription factor 6)
- NT5C2 (5'-nucleotidase, cytosolic II)
- DNMBP (dynamin binding protein)
- CRB1 (crumbs cell polarity complex component 1)
- NUP62 (nucleoporin 62)
- AIPL1 (AIP like 1 HSP90 co-chaperone)
- P4HTM (prolyl 4-hydroxylase, transmembrane)
- CNGB3 (cyclic nucleotide gated channel subunit beta 3)
- TENM3 (teneurin transmembrane protein 3)
- GJC2 (gap junction protein gamma 2)
- TBL1XR1 (TBL1X/Y related 1)
- FRMD7 (FERM domain containing 7)
- ATOH7 (atonal bHLH transcription factor 7)

Score below 0.1, mostly text-mined (2):
PLP1 SPG7

Disease: Pendular Nystagmus
UMLS: C0271388
